# iron-sulfur cluster chaperone activity

Organism: Candida parapsilosis CDC317
Source: Gene Ontology annotations
Aspect: molecular function
Evidence codes: IEA electronic annotation

Binding to an iron-sulfur cluster and delivering it to an acceptor molecule.

Genes annotated directly (1):
- ISU1 (iron-binding protein): enables, IEA

Identifier: GO:0140132
Synonyms: iron-sulfur cluster carrier activity
Parent terms: is a metallochaperone activity
